# nucleosome assembly

Organism: Aspergillus nidulans FGSC A4
Source: Gene Ontology annotations
Aspect: biological process
Evidence codes: IBA biological aspect of ancestor; IEA electronic annotation

The aggregation, arrangement and bonding together of a nucleosome, the beadlike structural units of eukaryotic chromatin composed of histones and DNA.

Genes annotated directly (1):
- nap1 (histone chaperone NAP1): involved in, IBA; IEA

Genes annotated directly: involved in, IBA (5):
ANIA_03785, ANIA_05995, ANIA_08236, hhfA, hhfB

Genes annotated directly: involved in, IEA (4):
- ANIA_08170 (histone chaperone napB)
- asf1 (protein asf1)
- hhoA
- spt6 (chromatin-remodeling histone chaperone SPT6)

Identifier: GO:0006334
Synonyms: nucleosome modeling
Parent terms: is a nucleosome organization; is a protein-DNA complex assembly; part of chromatin organization
